# tRNA (guanine-N7)-methylation

Organism: Canis lupus familiaris
Source: Gene Ontology annotations
Aspect: biological process
Evidence codes: IEA electronic annotation

The process whereby a guanine in a tRNA is methylated at the N7 position of guanine.

Genes annotated directly (2):
- METTL1 (methyltransferase 1, tRNA methylguanosine): involved in, IEA
- WDR4 (WD repeat domain 4): involved in, IEA

Identifier: GO:0106004
Parent terms: is a tRNA methylation; is a RNA (guanine-N7)-methylation
